Gene set: Ribonucleoside Triphosphate Phosphatase Activity (GO:0017111)
Species: Homo sapiens
Database: Enrichr library GO Molecular Function 2026
Set type: genes annotated to a Gene Ontology molecular function
Resource: http://www.geneontology.org/

Genes (297):
ERAS, RAB6B, GPN1, NRAS, ATL1, DDX3X, ABCE1, DIRAS3, DNM1L, RRAD, RAB3D, GIMAP7, GNAZ, RHEBL1, MMUT, GTPBP10, DNM2, EEFSEC, GNAI3, GBP5, EIF2S3, RHOH, IFT22, RAB39A, NLRP10,
ENTPD1, RABL2B, AGAP2, RRAGC, ENTPD7, RAB6C, RAB40C, HRAS, TRIM23, RAB31, RGS10, RGS12, ARL4C, GNGT2, ZNG1E, RAP2B, ARF1, CPLANE2, AGAP6, GBP1, RAB27A, RALA, GFM1, GNL1, AGAP9,
TUFM, GNAS, EEF2, SEPTIN12, RAB20, RAC2, MX1, GIMAP8, SEPTIN11, RAP1B, RAB33A, GNAL, GSPT1, RIT2, RRAS, GNB5, DNM3, AGAP5, RGS8, GNL2, GNAT2, RAB38, GNB2, ENTPD3, RGS9,
SRPRA, NKIRAS1, RGS3, RAB4A, IRGM, RAB32, LRRK2, RGS13, RASD1, SEPTIN2, DNM1, RHOB, GNGT1, RAB22A, DRG2, ARF5, RAB37, SEPTIN14, RGS18, RHOU, GBP2, RHEB, RHOC, RAB34, ENTPD2,
AGAP3, RHOQ, SEPTIN9, RASL12, RGS14, GNA12, ARHGDIB, RAB41, RAB1B, RAP2A, RHOBTB1, ARL8B, NUGGC, GIMAP4, SAR1A, RAN, RAB6A, TBCC, TSR1, RRAS2, IRGQ, DHX9, GIMD1, GNG8, EEF1A2,
GNG10, GBP3, RHOT2, RHOJ, SEPTIN10, RAB11A, RASD2, GBP7, MTG1, AGAP1, RAB44, GIMAP2, GNB1, ARHGAP5, HBS1L, RGS21, ENTPD4, GNA13, OPA1, RAB28, RGS17, SEPTIN7, RAB7A, MRAS, RAB33B,
RAB17, RAB27B, GBP6, ATL3, RGS7, RGS5, IFT27, RAP2C, RAB6D, SEPTIN3, RAB40A, GIMAP5, RAB5B, RRAGD, RAP1A, SEPTIN6, MFN1, DIRAS1, ARL2, RAC3, GPN2, GNAT3, RGS4, CRACR2A, RAB14,
RAB25, TUBA1B, RAB23, CDC42, MX2, GSPT2, MFN2, TPPP, GPN3, GNAT1, GIMAP1, RNF112, RHOV, GNG5, RAB19, GEM, GNA14, RHOD, ENTPD8, RASEF, SEPTIN8, RGS11, GTPBP3, MMAA, RAB21,
RAB43, RAB35, RAB13, RGS2, ARF4, RAB9A, RND2, RAB5C, RASL10A, RABL2A, SEPTIN4, RHOG, GNB3, DNAJC27, EFTUD2, RAB3C, ARFRP1, GCH1, RAB4B, RAB12, SRP54, RAB40B, GTPBP1, RGS1, SAR1B,
RAB5A, ATL2, BMS1, RAB40AL, RGS19, LSG1, RERG, GNAQ, EIF5B, RAB26, RAB36, RAB2A, KRAS, RND1, ARF3, DIRAS2, SEPTIN5, GNG3, AGAP4, RAB1A, GTPBP4, GNG11, RABL3, DHX29, RAB30,
EEF1A1, NTPCR, RALB, GNAI2, RAB18, RAB29, RAB8B, RAB2B, RHOBTB2, RAB11B, RIT1, DRG1, ABCA4, GBP4, RAB24, RASA1, GNAI1, ARL1, MTG2, ARL8A, RND3, GNA11, RAB8A, RAB3B, GFM2,
RHOT1, RHOA, RAC1, EFL1, SEPTIN1, NKIRAS2, RHOF, RAP1GAP, RRAGA, RAB3A, RGS16, DAP3, RAB42, GNAO1, GNA15, RRAGB, RGS6, ARF6, GIMAP6, RGS20, ARL4D, RAB39B
